# clathrin-dependent endocytosis (GO:0072583)

Organism: Caenorhabditis elegans
Source: WormEnrichr library GO Biological Process AutoRIF
Set type: genes linked to the term through PubMed papers that mention both

Genes (13):
sph-1 glr-1 wve-1 rab-3 abi-1 rme-8 wsp-1 ajm-1 unc-11 act-5 toca-2 ykt-6 toca-1
